Curated Gene Ontology annotations of one organism
Evidence codes: ISS sequence or structural similarity

mitochondrial inner membrane (cellular component, GO:0005743)
- MT-CYB (Cytochrome b): located in, ISS

Organism: Akodon kofordi
